# regulation of defense response

Organism: Drosophila melanogaster
Source: Gene Ontology annotations
Aspect: biological process
Evidence codes: IEA electronic annotation

Any process that modulates the frequency, rate or extent of a defense response.

Genes annotated directly (3):
- p38a (p38a MAP kinase): involved in, IEA
- p38b (p38b MAP kinase): involved in, IEA
- ste24a (prenyl protease type I): involved in, IEA

Further genes annotated to more specific terms (241):
ac, akirin, Aos1, Arf1, asrij, asRNA:CR11538, Atg18a, Atg6, Atg7, aub, bam, ben, betaCOP, bnl, brm, bsk, btl, cact, cactin, cad, CanA1, casp, Cdk9, CG10333, CG12780,
CG1299, CG13994, CG17985, CG18262, CG30148, CG30371, CG30375, CG32795, CG3700, CG42359, CG42830, CG4325, CG4927, CG4968, CG8046, CG9733, cGlr1, cGlr2, Charon, CNT2, Crag, Cul1, CYLD, Dcr-2, dgrn,
Diap2, Dif, dl, dlg1, DMAP1, dnr1, Doa, DPCoAC, DptA, Dredd, Drice, Dro, Dsp1, E(bx), EcR, ECSIT, eff, eIF3f1, Eip75B, EMRE, Etl1, Fadd, faf, flfl, foxo,
Gbp1, GILT1, GILT2, Glyp, GNBP-like3, GNBP1, GNBP2, GNBP3, Gprk2, grass, GstO2, Hat1, Hayan, HBS1, hemo, hep, Herc4, His2Av, Hr78, htl, hyd, Ide, IKKbeta, IKKepsilon, imd,
Jra, kay, key, Kots, kug, LanB1, lncRNA:CR33942, lncRNA:Vinr, lola, LUBEL, lwr, LysE, me31B, MED25, MED6, mir-252, mir-275, mir-277, mir-308, mir-310, mir-311, mir-312, mir-313, mir-317, mir-34,
mir-956, mir-959, mir-960, mir-961, mir-962, mir-964, mir-981, mir-9a, Mmp2, modSP, mop, mor, Mt2, mtd, Myc, Myd88, nec, Npc2a, Npc2e, Npc2h, Nsun5, Ntf-2, nub, Nup98-96, Nxt1,
otu, Parp1, PDCD-5, Pebp1, PGRP-LA, PGRP-LB, PGRP-LC, PGRP-LE, PGRP-LF, PGRP-SA, PGRP-SC1a, PGRP-SC1b, PGRP-SC2, PGRP-SD, pirk, Pitslre, Pli, pll, pnr, Pp1alpha-96A, Pp4-19C, PPP4R2r, Prosalpha6T, Prx5, psh,
Ptip, puc, puf, Pvf2, Rala, Rassf, Rel, RluA-2, Rm62, sax, scny, Sec31, senju, SH3PX1, sick, sima, SkpA, slif, Slmap, slmb, smog, snoRNA:U3:9B, SP2353, Sp7, SPE,
sphe, Spn27A, Spn28Dc, Spn42Dd, Spn77Ba, Spn88Ea, Spt6, spz, spz5, Stat92E, Sting, Su(var)2-10, Sumo, Tab2, Tak1, tefu, Tehao, teq, Tl, TM9SF2, TM9SF4, Toll-7, Traf6, trbd, Ttc1,
tub, Uba2, Uba3, Ubc4, Ubc7, UbcE2M, Uev1A, unc-45, upd1, ush, Usp2, velo, Vps15, vvl, wisp, wun

Identifier: GO:0031347
Parent terms: is a regulation of response to stress
Regulates: regulates defense response
Child terms with annotated genes: regulation of antimicrobial humoral response (88); negative regulation of defense response (88); positive regulation of defense response (143); regulation of innate immune response (182); regulation of defense response to virus (20); regulation of inflammatory response (1); regulation of defense response to fungus (14); regulation of defense response to bacterium (101)
